# Glycogen storage disease type 7

Organism: Homo sapiens
Source: Enrichr library Rare Diseases GeneRIF Gene Lists
Set type: genes associated with a disease
Resource: https://www.ncbi.nlm.nih.gov/gene/about-generif

Genes (17):
PHKA1 LAMP2 IGF1 G6PC1 ACTN3 GAA MSTN AMPD1 SLC37A4 AGL PYGM PYGL G6PC2 G6PD UGT1A1 G6PC3 CPT2
